Organism: Mus musculus
Source: Rat Genome Database disease ontology annotations
Evidence codes: IAGP association of genotype and phenotype; ISO sequence orthology

Genes annotated directly (4):
- Porcn (porcupine O-acyltransferase): IAGP from MouseDO; ISO from OMIM; ISO from CTD PMID:17546030; 1 more
- Ptch1 (patched 1): ISO from ClinVar PMID:11941477
- Ptch2 (patched 2): ISO from ClinVar PMID:18285427
- Sufu (SUFU negative regulator of hedgehog signaling): ISO from ClinVar PMID:28492532

Disease: focal dermal hypoplasia
A syndrome characterized at birth by streaks of very thin skin (dermal hypoplasia), cutis aplasia, and telangiectases, and has material basis in heterozygous mutation in the PORCN gene on chromosome Xp11.23.
Identifier: DOID:2120
Synonyms: DHOF; FDH; focal dermal hypoplasias; FODH; Goltz's syndrome; Goltz-Gorlin syndrome
Parent terms: is a X-linked dominant disease; is a dysostosis; is a ectodermal dysplasia
